Organism: Danio rerio
Source: Gene Ontology annotations
Aspect: molecular function
Evidence codes: ISS sequence or structural similarity

Genes annotated directly (1):
- eif2s3 (eukaryotic translation initiation factor 2 subunit gamma): enables, ISS

GO term: methionyl-initiator methionine tRNA binding
Binding to methionine-initiator methionine tRNA.
Identifier: GO:1990856
Parent terms: is a tRNA binding
